# increased embryonic neuroepithelium thickness

Organism: Mus musculus
Source: Mouse Genome Informatics, Mammalian Phenotype annotations of single-gene genotypes

increased width of the epithelial cell layer that lines the neural tube and develops into the nervous system and into the neural crest cells

Genes whose perturbation gives this phenotype (8):
- Alx1 (ALX homeobox 1): Alx1<tm1Crm>/Alx1<tm1Crm> PMID:8673125
- Apaf1 (apoptotic peptidase activating factor 1): Apaf1<tm1Her>/Apaf1<tm1Her> PMID:10656767
- Brd2 (bromodomain containing 2): H2-Oa/Brd2<Tg(otx2-lacZ)F5pImat>/H2-Oa/Brd2<Tg(otx2-lacZ)F5pImat> PMID:22885183
- H2-Oa (histocompatibility 2, O region alpha locus): H2-Oa/Brd2<Tg(otx2-lacZ)F5pImat>/H2-Oa/Brd2<Tg(otx2-lacZ)F5pImat> PMID:22885183
- Itgb1 (integrin beta 1 (fibronectin receptor beta)): Itgb1<tm2Son>/Itgb1<tm2Son> PMID:9553049
- Mirc20: Mirc20<tm1.1Blel>/Mirc20<tm1.1Blel> PMID:26212322
- Ovol2 (ovo like zinc finger 2): Ovol2<tm1Xdai>/Ovol2<tm1Xdai> PMID:16423343
- Scube1 (signal peptide, CUB domain, EGF-like 1): Scube1<tm1Rbya>/Scube1<tm1Rbya> PMID:18303018

Identifier: MP:0012702
Synonyms: increased embryonic neural ectoderm width; increased embryonic neuroectoderm width; increased embryonic neuroepithelium width; increased neural tube neuroepithelium width; thickened embryonic neural ectoderm; thickened embryonic neuroectoderm
Parent terms: is a abnormal embryonic neuroepithelium morphology
